Organism: Homo sapiens
Source: Enrichr library DisGeNET
Set type: genes associated with a disease
Resource: https://www.disgenet.org

Genes (18):
- ALX4 (ALX homeobox 4)
- EXT2 (exostosin glycosyltransferase 2)
- DOK7 (docking protein 7)
- ACTG1 (actin gamma 1)
- TP63 (tumor protein p63)
- TAF1 (TATA-box binding protein associated factor 1)
- ACTB (actin beta)
- KDM6A (lysine demethylase 6A)
- CILK1 (ciliogenesis associated kinase 1)
- PHF21A (PHD finger protein 21A)
- EIF2S3 (eukaryotic translation initiation factor 2 subunit gamma)
- MYCN (MYCN proto-oncogene, bHLH transcription factor)
- EPG5 (ectopic P-granules 5 autophagy tethering factor)
- MUSK (muscle associated receptor tyrosine kinase)
- COLEC11 (collectin subfamily member 11)
- TGIF1 (TGFB induced factor homeobox 1)
- RAPSN (receptor associated protein of the synapse)
- KMT2D (lysine methyltransferase 2D)

Gene set: Depressed nasal tip
